Organism: Drosophila melanogaster
Source: FlyEnrichr library GO Biological Process 2018
Set type: genes annotated to a Gene Ontology biological process

Genes (20):
peng, mus301, Cyfip, brat, EndoU, spn-B, hoip, vas, glo, bcd, eIF4G1, nsr, mtTFB1, okr, eIF2A, msi, sud1, bol, Fmr1, CG10947

Gene set: posttranscriptional regulation of gene expression (GO:0010608)
